GO term: malate dehydrogenase activity
Species: Caenorhabditis elegans
Database: Gene Ontology annotations
Description: Catalysis of the reversible conversion of pyruvate or oxaloacetate to malate.
Identifier: GO:0016615
Parent terms: is a oxidoreductase activity, acting on CH-OH group of donors
Child terms with annotated genes: malic enzyme activity (1); L-malate dehydrogenase (NAD+) activity (2)
Aspect: molecular function
Evidence codes: IEA electronic annotation

Genes annotated directly (2):
- mdh-1 (Malate dehydrogenase, cytoplasmic): enables, IEA
- mdh-2 (Malate dehydrogenase, mitochondrial): enables, IEA

Further genes annotated to more specific terms (1):
men-1
